abnormal olfactory bulb internal plexiform layer morphology
Mus musculus, Mouse Genome Informatics, Mammalian Phenotype annotations of single-gene genotypes

any structural anomaly in the olfactory bulb layer in which axons from mitral cells and axon collaterals of external tufted cells run

Identifier: MP:0009950
Synonyms: abnormal olfactory bulb IPL morphology
Parent terms: is a abnormal olfactory bulb layer morphology

Genes whose perturbation gives this phenotype (2):
- Rora (RAR-related orphan receptor alpha): Rora<sg>/Rora<sg> PMID:10321020
- Plxnb2 (plexin B2): Plxnb2<tm1Matl>/Plxnb2<tm1Matl> PMID:23175841
